Relations of Homo sapiens DND1 in curated interaction databases, through Pathway Commons

DND1 interacts with ACTR3C (IntAct/BioGRID) [PMID 28514442]; APOBEC1 (BioGRID) [PMID 18509452]; APOBEC3F (BioGRID) [PMID 33961781]; ATXN3 (IntAct/BioGRID) [PMID 26186194, 28514442, 33961781]; EIF2AK3 (BioGRID) [PMID 33961781]; EMB (IntAct/BioGRID) [PMID 26186194, 28514442, 33961781]; FLNA (IntAct/BioGRID) [PMID 30021884]; HNRNPCL1 (BioGRID) [PMID 33961781]; HSPA1L (BioGRID) [PMID 26186194]; LATS2 (BioGRID) [PMID 28593479]; LCMT1 (BioGRID) [PMID 33961781]; PAIP1 (BioGRID) [PMID 26186194]; PAIP2B (IntAct/BioGRID) [PMID 26186194, 28514442, 33961781]; PHKA1 (BioGRID) [PMID 33961781]; RALGAPB (IntAct/BioGRID) [PMID 26186194, 28514442, 33961781]; RBPMS2 (IntAct/BioGRID) [PMID 32296183]; TRAP1 (BioGRID) [PMID 26186194, 33961781]; VCPIP1 (IntAct/BioGRID) [PMID 26186194, 28514442, 33961781].